# Adrenaline signalling through Alpha-2 adrenergic receptor

Organism: Rattus norvegicus
Source: Reactome, Enrichment Map gene sets
Note: members projected from human orthologs

Genes (3):
- Adra2c (adrenoceptor alpha 2C)
- Adra2a (adrenoceptor alpha 2A)
- Adra2b (adrenoceptor alpha 2B)

Identifier: R-RNO-392023.1
